Organism: Homo sapiens
Source: Human Phenotype Ontology gene annotations

Genes with this phenotype in their diseases (13):
- GGCX (gamma-glutamyl carboxylase): Hereditary combined deficiency of vitamin K-dependent clotting factors (ORPHA:98434, occasional)
- F2 (coagulation factor II, thrombin): Congenital factor II deficiency (ORPHA:325, occasional)
- VKORC1 (vitamin K epoxide reductase complex subunit 1): Hereditary combined deficiency of vitamin K-dependent clotting factors (ORPHA:98434, occasional)
- GP1BA (glycoprotein Ib platelet subunit alpha): Fetal and neonatal alloimmune thrombocytopenia (ORPHA:853, frequent)
- F8 (coagulation factor VIII): Severe hemophilia A (ORPHA:169802, occasional)
- ITGA2B (integrin subunit alpha 2b): Fetal and neonatal alloimmune thrombocytopenia (ORPHA:853, frequent)
- ITGB3 (integrin subunit beta 3): Fetal and neonatal alloimmune thrombocytopenia (ORPHA:853, frequent)
- EMILIN1 (elastin microfibril interfacer 1): arterial tortuosity-bone fragility syndrome (OMIM:620908, 3/6)
- AXIN1 (axin 1): craniometadiaphyseal osteosclerosis with hip dysplasia (OMIM:620558, 1/6)
- GP1BB (glycoprotein Ib platelet subunit beta): Fetal and neonatal alloimmune thrombocytopenia (ORPHA:853, frequent)
- CDC42BPB (CDC42 binding protein kinase beta): Chilton-Okur-Chung neurodevelopmental syndrome (OMIM:619841, 1/14)
- ITGA2 (integrin subunit alpha 2): Fetal and neonatal alloimmune thrombocytopenia (ORPHA:853, frequent)
- CD109 (CD109 molecule): Fetal and neonatal alloimmune thrombocytopenia (ORPHA:853, frequent)

Phenotype: Cephalohematoma
Hemorrhage between the skull and periosteum of a newborn resulting from rupture of blood vessels that cross the periosteum.
Identifier: HP:0012541
Synonyms: Cephalohaematoma
Parent terms: is a Abnormal delivery; is a Abnormal bleeding
